# heme A synthase activity

Organism: Schizosaccharomyces pombe
Source: Gene Ontology annotations
Aspect: molecular function
Evidence codes: IBA biological aspect of ancestor; IEA electronic annotation; IMP mutant phenotype; ISS sequence or structural similarity

Catalysis of the reaction: Fe(II)-heme o + 2 acceptor + H2O = Fe(II)-heme a + 2 acceptor-H2. The conversion of heme o to heme a occcurs by two successive hydroxylations of the methyl group at C8 using water as the oxygen source. The first hydroxylation forms heme i, the second hydroxylation results in an unstable dihydroxymethyl group, which spontaneously dehydrates, resulting in the formyl group of heme A.

Genes annotated directly (1):
- etp1 (monooxygenase-ferredoxin fusion protein): enables, IMP (part of heme A biosynthetic process) PMID:11248251; IEA; ISS; IBA

Identifier: GO:0120547
Parent terms: is a oxidoreductase activity, acting on CH or CH2 groups
